GO term: establishment of endothelial barrier
Species: Canis lupus familiaris
Database: Gene Ontology annotations
Description: The establishment of a barrier between endothelial cell layers, such as those in the brain, lung or intestine, to exert specific and selective control over the passage of water and solutes, thus allowing formation and maintenance of compartments that differ in fluid and solute composition.
Identifier: GO:0061028
Parent terms: is a endothelial cell development
Child terms with annotated genes: establishment of endothelial blood-brain barrier (1); establishment of endothelial intestinal barrier (5)
Aspect: biological process
Evidence codes: IBA biological aspect of ancestor; IEA electronic annotation; ISS sequence or structural similarity

Genes annotated directly (2):
- RAPGEF2 (Rap guanine nucleotide exchange factor 2): involved in, ISS
- PPP1R16B (protein phosphatase 1 regulatory subunit 16B): involved in, IBA; IEA

Genes annotated directly: involved in, IEA (12):
KCTD10 SOX18 F2RL1 RDX RAP1A ROBO4 EZR MYADM DSP RAPGEF3 HPSE PECAM1

Further genes annotated to more specific terms (6):
CLDN3, F11R, RAP2C, TJP1, TJP2, TJP3
